positive regulation of myoblast fusion
Mus musculus, Gene Ontology annotations

Any process that activates or increases the frequency, rate or extent of myoblast fusion.

Identifier: GO:1901741
Synonyms: up regulation of myoblast fusion; up-regulation of myoblast fusion; upregulation of myoblast fusion
Parent terms: is a positive regulation of syncytium formation by plasma membrane fusion; is a regulation of myoblast fusion
Regulates: positively regulates myoblast fusion
Aspect: biological process
Evidence codes: IBA biological aspect of ancestor; IDA direct assay; IEA electronic annotation; IMP mutant phenotype; ISO sequence orthology; ISS sequence or structural similarity

Genes annotated directly (18):
- Cxcl12 (C-X-C motif chemokine ligand 12): acts upstream of or within, IMP PMID:23844157
- Flt3l (FMS-like tyrosine kinase 3 ligand): acts upstream of or within, IMP PMID:23844157
- Myod1 (myogenic differentiation 1): involved in, IEA; ISO
- Ehd2 (EH-domain containing 2): involved in, IMP PMID:21177873
- Adgrb1 (adhesion G protein-coupled receptor B1): involved in, IMP PMID:23615608
- Nfatc2 (nuclear factor of activated T cells, cytoplasmic, calcineurin dependent 2): acts upstream of or within, IMP PMID:12757709
- Capn2 (calpain 2): involved in, ISO; IEA
- Mapk14 (mitogen-activated protein kinase 14): involved in, IMP PMID:22847234
- Tnfsf14 (tumor necrosis factor (ligand) superfamily, member 14): acts upstream of or within, IMP PMID:23844157
- Il4 (interleukin 4): acts upstream of or within, IDA PMID:12757709; IMP PMID:12757709
- Cd53 (CD53 antigen): involved in, IDA PMID:22847234
- Gdf15 (growth differentiation factor 15): acts upstream of or within, IMP PMID:23844157
- Ripor2 (RHO family interacting cell polarization regulator 2): involved in, ISS; ISO
- Ccl8 (C-C motif chemokine ligand 8): acts upstream of or within, IMP PMID:23844157
- Ehd1 (EH-domain containing 1): involved in, IMP PMID:21177873
- Il4ra (interleukin 4 receptor, alpha): acts upstream of or within, IMP PMID:12757709
- Scgb3a1 (secretoglobin, family 3A, member 1): acts upstream of or within, IMP PMID:23844157 | involved in, IBA
- Cxcl9 (C-X-C motif chemokine ligand 9): acts upstream of or within, IMP PMID:23844157
